Organism: Homo sapiens
Source: Enrichr library Rummagene signatures
Set type: gene sets mined from supplementary tables of open-access papers
Resource: https://rummagene.com/

Labelled up (288):
ADAM12 ADAMTS6 ADGRL4 AGA AHNAK2 AIG1 AKT3 ALCAM ANKH APAF1 ARHGAP22 ARMCX2 ASAP2 ATP2B4 AVIL BBS10 BCAT1 BEAN1 BEX1 BEX2 BLOC1S5 C1GALT1 CA12 CADPS CALD1
CARD6 CAVIN3 CBR4 CCDC74A CCDC74B CCN5 CCNY CD109 CD68 CD72 CDH13 CEP170 CEP97 CFAP299 CHI3L1 CHPF CITED2 CLIC3 CNN1 COL15A1 COL5A3 CP CPA4 CPEB2 CPNE3
CRACR2A CSTA CTHRC1 CTSB CXXC5 CYP1B1 DAAM1 DBT DCBLD2 DNAJB4 DNAJC12 DRP2 DSP EBF1 EDEM3 EFCAB7 ELMOD1 ENDOD1 ENPEP EPRS1 ESYT2 ETV1 EVI2A EVI2B F2RL1
FAM120A FAM131A FAM161A FBLIM1 FBXL4 FKBP15 FLI1 FN1 FZD1 FZD6 GALNT7 GATAD1 GEMIN2 GLCE GLIPR1 GMCL1 GMCL2 GOLIM4 GPC6 HAUS6 HECTD2 HIF3A HK2 HMGA2 HS3ST3A1
HSP90AB1 HSP90AB3P IDS IGFBP3 IGFBP6 IL19 IRF2BP2 ITGB1 ITGB1BP2 ITGB5 ITGBL1 JCHAIN JRKL KANSL1L KCND2 KCNE4 KCNK6 KCNMB4 KDM1B KIAA1549L KIAA1755 KICS2 KLF12 KRCC1 LCORL
LETM2 LGR4 LOXL4 LRRFIP1 MACIR MAP1B MAP3K7CL MAP4K4 MAST4 MBNL1 MDFIC MET METTL9 MFAP5 MGST2 MICAL2 MIS18BP1 MMAA MOK MTSS1 MXRA7 NADK2 NAPEPLD NDFIP2 NDUFA5
NMNAT2 NOTCH3 NPHP3 NPTX2 NR5A2 NREP NRK NT5DC2 NUDT10 NUDT11 NUMB OAF OSBPL6 OSBPL8 OXR1 PACRGL PAQR3 PDE7B PDLIM7 PEAR1 PEG10 PFN2 PGM2L1 PKIA PLAG1
PLAGL1 PLOD2 PMEPA1 POMP POPDC3 PPFIBP1 PPP1CB PRAG1 PRKD3 PRPS2 PSPH PTP4A1 PTPRR QSER1 RAB27B RAB31 RAB40C RECQL RGS17 RNF128 RNF182 RXFP1 S100A13 S100A16 SCG5
SDC2 SEC24D SERPINB7 SERPINE1 SESTD1 SFR1 SH3BGRL3 SHC4 SKIC3 SLC1A1 SLC25A37 SLC35E1 SLC38A5 SLC39A6 SLC6A15 SLFN11 SLFN13 SMG1 SMIM14 SMOC1 SMS SMYD3 SNX7 SOAT1 SOCS5
SPON2 SRD5A1 SRGAP2 SRGN SSPN ST3GAL5 ST3GAL6 STAG2 STMN2 STRIP2 SUCLG2 SULF1 SYNJ2 TAF11 TAGLN TBC1D2 TENM3 TEX9 TGM2 THAP2 THBD THNSL1 TIAM1 TLCD5 TMA16
TMCC3 TMED8 TMEM132B TMEM68 TNFSF4 TPD52L1 TPM1 TPM2 TSPAN10 TSPAN12 TTC3 TXNIP UBE2Q2 UFL1 UGDH UHRF2 VAT1L VEPH1 VMP1 VPS35 VSNL1 WASF2 WASL WDR47 ZBTB41
ZBTB8A ZC2HC1A ZFP90 ZMYM5 ZNF280D ZNF462 ZNF575 ZNF654 ZNG1A ZNG1B ZNG1C ZNG1E ZNG1F

Gene list: PMC7136968-EMMM-12-e11466-s004.xlsx-GeneSets-CAF Up - Oral SCC CAF Vs Oral Fb - GSE38517
Study: PMC7136968, GSE38517
